# negative regulation of nuclear-transcribed mRNA catabolic process, nonsense-mediated decay

Organism: Macaca mulatta
Source: Gene Ontology annotations
Aspect: biological process
Evidence codes: IEA electronic annotation

Any process that stops, prevents or reduces the frequency, rate or extent of nuclear-transcribed mRNA catabolic process, nonsense-mediated decay.

Genes annotated directly: involved in, IEA (7):
PABPC1, UPF3A, A1CF, DHX34, NBAS, APOBEC1, HNRNPAB

Identifier: GO:2000623
Synonyms: negative regulation of mRNA breakdown, nonsense-mediated decay; negative regulation of mRNA catabolic process, nonsense-mediated; negative regulation of mRNA catabolism, nonsense-mediated; negative regulation of mRNA degradation, nonsense-mediated decay; negative regulation of nonsense-mediated mRNA decay; negative regulation of nuclear mRNA catabolic process, nonsense-mediated decay
Parent terms: is a negative regulation of mRNA catabolic process; is a regulation of nuclear-transcribed mRNA catabolic process, nonsense-mediated decay
Regulates: negatively regulates nuclear-transcribed mRNA catabolic process, nonsense-mediated decay
